Organism: Homo sapiens
Source: SMPDB, Enrichment Map gene sets

Genes (8):
GNAQ, GNB1, GNG2, HRH1, ITPR1, NFKB1, PLCB1, PRKCB

Pathway: Cyproheptadine H1-Antihistamine Action
Identifier: SMP0059694
